Steatomys parvus: curated Gene Ontology annotations
Source: UniProt-GOA
Evidence codes: ISS sequence or structural similarity

mitochondrial inner membrane (cellular component, GO:0005743)
- MT-CYB (Cytochrome b): located in, ISS
